# annulae morphology variant WBPhenotype:0001517

Organism: Caenorhabditis elegans
Source: WormEnrichr library RNAi Phenotypes WormBase 2018
Set type: genes associated with a phenotype

Genes (11):
trpp-3 duox-2 cut-6 sqt-1 bli-3 sqt-3 nhr-25 adt-2 cuti-1 bli-5 prp-40
